Organism: Mus musculus
Source: miEAA, miRTarBase mature

microRNAs (5):
mmu-miR-466d-5p, mmu-miR-466i-5p, mmu-miR-466k, mmu-miR-466l-5p, mmu-miR-675-3p

microRNA set: Sema5b
